Relations of Homo sapiens RAP2C in curated interaction databases, through Pathway Commons

RAP2C interacts with ADRB2 (BioGRID) [PMID 24561123]; ANLN (BioGRID) [PMID 31586073]; ATF2 (BIND) [PMID 15546613]; BCAR1 (BioGRID) [PMID 33001583]; CCT2 (IntAct/BioGRID) [PMID 28514442, 33961781]; CCT3 (IntAct/BioGRID) [PMID 28514442, 33961781]; CCT4 (IntAct/BioGRID) [PMID 28514442, 33961781]; CCT6A (IntAct/BioGRID) [PMID 26344197, 28514442, 33961781]; CCT6B (IntAct/BioGRID) [PMID 28514442, 33961781]; CCT7 (IntAct/BioGRID) [PMID 28514442, 33961781]; CCT8 (BioGRID) [PMID 33961781]; CDC34 (BioGRID) [PMID 29564676]; CFTR (IntAct) [PMID 29924966, 36012204]; CLEC16A (BioGRID) [PMID 36538041]; CTCF (BIND) [PMID 15669143]; DDX39A (BioGRID) [PMID 26344197]; E2F1 (BIND) [PMID 11799066, 11799067]; E2F2 (BIND) [PMID 11799066]; E2F3 (BIND) [PMID 11799066]; E2F4 (BIND) [PMID 11799066, 11799067, 15525513, 15782160]; ELAVL1 (BioGRID) [PMID 19322201]; ESR1 (IntAct/BioGRID) [PMID 31527615]; ESR2 (BioGRID) [PMID 29509190]; FTH1 (BioGRID) [PMID 33961781]; H3-3A (BIND) [PMID 15669143].
RAP2C interacts with H3-3B (BIND) [PMID 15669143]; HNF4A (BIND) [PMID 14988562]; HRAS (IntAct/BioGRID) [PMID 30194290]; JUN (BIND) [PMID 15546613]; KIF14 (BioGRID) [PMID 31586073]; KIF23 (BioGRID) [PMID 31586073]; KRAS (IntAct/BioGRID) [PMID 30194290]; LIMA1 (IntAct/BioGRID) [PMID 26496610]; MAP4K4 (IntAct/BioGRID) [PMID 28514442, 32640226, 33961781]; NRAS (IntAct/BioGRID) [PMID 30194290]; PDCL (IntAct/BioGRID) [PMID 28514442, 33961781]; PLEKHA4 (BioGRID) [PMID 31091453]; PMAIP1 (BioGRID) [PMID 32913203]; POLR2A (BIND) [PMID 15899964]; PRKN (BioGRID) [PMID 35256949]; RAB1A (BioGRID) [PMID 26344197]; RAB1B (BioGRID) [PMID 26344197]; RAB40B (BioGRID) [PMID 35293963]; RABGGTB (IntAct/BioGRID) [PMID 28514442, 33961781, 35271311]; RAC1 (BioGRID) [PMID 31871319]; RAC2 (BioGRID) [PMID 31871319]; RAC3 (BioGRID) [PMID 31871319]; RAP1GDS1 (IntAct/BioGRID) [PMID 28514442, 32296183, 33961781]; RAP2A (BioGRID) [PMID 33961781]; RBL1 (BIND) [PMID 11799066].
RAP2C interacts with RBL2 (BIND) [PMID 11799066, 15525513]; RHOA (IntAct/BioGRID) [PMID 28514442, 33961781]; RHOB (BioGRID) [PMID 31871319]; RHOC (BioGRID) [PMID 31871319]; RNF144A (BioGRID) [PMID 29212245]; RPS10 (BioGRID) [PMID 26344197]; SPCS3 (BioGRID) [PMID 33961781]; SPRTN (BioGRID) [PMID 33567341]; TAF1 (BIND) [PMID 15899964]; TCP1 (IntAct/BioGRID) [PMID 28514442, 33961781]; TP53 (BioGRID) [PMID 32807901]; UBC (BioGRID) [PMID 33141564].